Organism: Homo sapiens
Source: Enrichr library Virus-Host PPI P-HIPSTer 2020
Set type: human proteins that interact, or are predicted to interact, with a virus or viral protein
Resource: http://phipster.org/

Genes (38):
YWHAQ HSPA5 DAAM1 ARHGEF4 WASF1 VCAM1 STAT1 YWHAE RAD23B EGFR FASLG EZR UBD POLR2D PAICS EVL CD8A BAG3 STAT3 APP CDK2 GRB2 PSMD4 FMNL1 MSN
YWHAZ HSPA8 HSPA4 ARHGEF11 DIAPH1 TP53 UBC YLPM1 FN1 PDE4D SRC PDCD11 SRPK2

Gene list: Yaba-like disease virus 12L protein (gene: 12L)
